# Org 20599

Organism: Homo sapiens
Source: Probes & Drugs

Targets (16):
- GABRA1 (gamma-aminobutyric acid type A receptor subunit alpha1): biochemical pActivity 6.77
- GABRA2 (gamma-aminobutyric acid type A receptor subunit alpha2): biochemical pActivity 6.77
- GABRA3 (gamma-aminobutyric acid type A receptor subunit alpha3): biochemical pActivity 6.77
- GABRA4 (gamma-aminobutyric acid type A receptor subunit alpha4): biochemical pActivity 6.77
- GABRA5 (gamma-aminobutyric acid type A receptor subunit alpha5): biochemical pActivity 6.77
- GABRA6 (gamma-aminobutyric acid type A receptor subunit alpha6): biochemical pActivity 6.77
- GABRB1 (gamma-aminobutyric acid type A receptor subunit beta1): biochemical pActivity 6.77
- GABRB2 (gamma-aminobutyric acid type A receptor subunit beta2): biochemical pActivity 6.77
- GABRB3 (gamma-aminobutyric acid type A receptor subunit beta3): biochemical pActivity 6.77
- GABRD (gamma-aminobutyric acid type A receptor subunit delta): biochemical pActivity 6.77
- GABRE (gamma-aminobutyric acid type A receptor subunit epsilon): biochemical pActivity 6.77
- GABRG1 (gamma-aminobutyric acid type A receptor subunit gamma1): biochemical pActivity 6.77
- GABRG2 (gamma-aminobutyric acid type A receptor subunit gamma2): biochemical pActivity 6.77
- GABRG3 (gamma-aminobutyric acid type A receptor subunit gamma3): biochemical pActivity 6.77
- GABRP (gamma-aminobutyric acid type A receptor subunit pi): biochemical pActivity 6.77
- GABRQ (gamma-aminobutyric acid type A receptor subunit theta): biochemical pActivity 6.77
